Erythrocytes, Ovary
Homo sapiens, singleCellBase

Papers: A single-cell landscape of high-grade serous ovarian cancer
Tissue: Ovary

Markers, PMID 32572264 (2):
- GATA1 (GATA binding protein 1)
- hemoglobin-encoding genes
